Organism: Homo sapiens
Source: Rat Genome Database disease ontology annotations
Evidence codes: IAGP association of genotype and phenotype

Genes annotated directly (1):
- TBL1XR1 (TBL1X/Y related 1): IAGP from ClinVar; IAGP from OMIM; IAGP from ClinVar PMID:16492805; 4 more

Disease: autosomal dominant intellectual developmental disorder 41
An autosomal dominant intellectual developmental disorder that has material basis in an autosomal dominant mutation of the TBL1XR1 gene on chromosome 3q26.32.
Identifier: DOID:0070071
Synonyms: autosomal dominant mental retardation 41; autosomal dominant non-syndromic intellectual disability 41; INTELLECTUAL DISABILITY, AUTOSOMAL DOMINANT 41; MRD41
Parent terms: is a autosomal dominant intellectual developmental disorder
